Therapeutic Target Database, clinical trial target

Drugs by highest clinical status
Phase 2: Apratastat (modulator)
Phase 1/2: Aderbasib (modulator)
Preclinical: GW-3333 (inhibitor)
Terminated: DPC-333 (inhibitor)
Investigative: IM-491 (inhibitor); Batimistat (inhibitor); CH4474 (inhibitor); PKF-241-466 (inhibitor); 2-(biphenyl-4-ylsulfonamido)-N-hydroxyacetamide (inhibitor); 2-(4-bromophenylsulfonamido)-N-hydroxyacetamide (inhibitor); N-hydroxy-2-(4-methoxyphenylsulfonamido)acetamide (inhibitor); N-hydroxy-3-(2-oxo-2H-chromen-3-yl)propanamide (inhibitor); N-hydroxy-3-(6-methoxy-2-oxo-2H-chromen-3-yl) (inhibitor); PKF-242-484 (inhibitor); SL422 (inhibitor); SR-973 (inhibitor); IK-862 (inhibitor)

Function: Responsible for the proteolytical release of soluble JAM3 from endothelial cells surface. Responsible for the proteolytic release of several other cell-surface proteins, including p75 TNF-receptor, interleukin 1 receptor type II, p55 TNF-receptor, transforming growth factor-alpha, L-selectin, growth hormone receptor, MUC1 and the amyloid precursor protein. Acts as an activator of Notch pathway by mediating cleavage of Notch, generating the membrane-associated intermediate fragment called Notch extracellular truncation (NEXT). Plays a role in the proteolytic processing of ACE2. Plays a role in hemostasis through shedding of GP1BA, the platelet glycoprotein Ib alpha chain. Mediates the proteolytic cleavage of LAG3, leading to release the secreted form of LAG3. Cleaves the membrane-bound precursor of TNF-alpha to its mature soluble form.
EC number: EC 3.4.24.86
Class: Peptidase
Synonyms: TNFalpha converting enzyme; TNF-alpha-converting enzyme; TNF-alpha converting enzyme; TNF-alpha convertase; TACE; Snake venom-like protease; Disintegrin and metalloproteinase domain-containing protein 17; CSVP; CD156b antigen; CD156b; ADAM 17; A disintegrin and metalloproteinase domain 17
Gene: ADAM17
Target: TNF alpha converting enzyme (ADAM17)
